# positive regulation of protein processing

Organism: Saccharomyces cerevisiae S288C
Source: Gene Ontology annotations
Aspect: biological process
Evidence codes: IMP mutant phenotype

Any process that increases the rate, frequency or extent of protein maturation by peptide bond cleavage.

Genes annotated directly (1):
- PSD1 (phosphatidylserine decarboxylase 1): involved in, IMP PMID:23045528

Identifier: GO:0010954
Synonyms: positive regulation of protein maturation by peptide bond cleavage
Parent terms: is a positive regulation of proteolysis; is a regulation of protein processing; is a positive regulation of protein maturation
Regulates: positively regulates protein processing
